# crossover junction DNA endonuclease activity

Organism: Homo sapiens
Source: Harmonizome dataset GO Molecular Function Annotations 2023
Set type: molecular function
Association: gene-molecular function associations from curated gene annotations
Measurement: association by literature curation

Catalysis of the endonucleolytic cleavage at a junction such as a reciprocal single-stranded crossover between two homologous DNA duplexes (Holliday junction). (Gene Ontology, GO_0008821)

Genes (8):
EME1, EME2, GEN1, MUS81, RAD51C, SLX1A, TEFM, XRCC3

Link: http://amigo.geneontology.org/amigo/term/GO:0008821
